Organism: Homo sapiens
Source: DISEASES (Jensen lab), knowledge channel; confidence from 1 to 5

Genes annotated directly: confidence 5, MedlinePlus (4):
GJA5, SCN1B, SCN5A, TRPM4

Term: progressive familial heart block
A heart conduction disease characterized by autosomal dominant inheritance of a cardiac conduction defect that may progress to complete atrioventricular (AV) block and maybe asymptomatic of manifest as shortness of breath, dizziness, syncope, abdominal pain, heart failure or sudden death.
Identifier: DOID:0111073
Synonyms: familial Lenegre disease; familial Lev disease; familial Lev-Lenegre disease; familial PCCD; hereditary bundle branch defect; hereditary bundle branch system defect
Parent terms: is a heart conduction disease
